Organism: Homo sapiens
Source: Harmonizome dataset GWASdb SNP-Disease Associations
Set type: disease
Association: gene-disease associations by manual GWAS curation
Measurement: genetic association by data aggregation from genome-wide association and other genetic association studies

Genes (83):
- DLG2 (discs large MAGUK scaffold protein 2)
- TCN2 (transcobalamin 2)
- NHS (NHS actin remodeling regulator)
- EPAS1 (endothelial PAS domain protein 1)
- ITPR2 (inositol 1,4,5-trisphosphate receptor type 2)
- ZEB2 (zinc finger E-box binding homeobox 2)
- SCARB1 (scavenger receptor class B member 1)
- PCSK9 (proprotein convertase subtilisin/kexin type 9)
- PDZD2 (PDZ domain containing 2)
- DDX1 (DEAD-box helicase 1)
- CEP85L (centrosomal protein 85L)
- USP10 (ubiquitin specific peptidase 10)
- APBA2 (amyloid beta precursor protein binding family A member 2)
- TMEM44 (transmembrane protein 44)
- KAT2B (lysine acetyltransferase 2B)
- LINC00189 (long independently transcribed non-coding RNA 189)
- DCC (DCC netrin 1 receptor)
- ABCC1 (ATP binding cassette subfamily C member 1 (ABCC1 blood group))
- FARP1 (FERM, ARH/RhoGEF and pleckstrin domain protein 1)
- CACNA1C (calcium voltage-gated channel subunit alpha1 C)
- OGFRL1 (opioid growth factor receptor like 1)
- FRMD8 (FERM domain containing 8)
- ASCC2 (activating signal cointegrator 1 complex subunit 2)
- PCSK6 (proprotein convertase subtilisin/kexin type 6)
- IQSEC3 (IQ motif and Sec7 domain ArfGEF 3)
- MAN1B1 (mannosidase alpha class 1B member 1)
- LOC146513
- SHROOM3 (shroom family member 3)
- MIR99AHG (mir-99a-let-7c cluster host gene)
- CNTN4 (contactin 4)
- ZMYND15 (zinc finger MYND-type containing 15)
- TTYH1 (tweety family member 1)
- LOC100507195
- BTNL2 (butyrophilin like 2)
- ALKBH6 (alkB homolog 6, nucleotide demethylase)
- DOCK1 (dedicator of cytokinesis 1)
- CLIP3 (CAP-Gly domain containing linker protein 3)
- SRGAP1 (SLIT-ROBO Rho GTPase activating protein 1)
- PTPRO (protein tyrosine phosphatase receptor type O)
- PAQR5 (progestin and adipoQ receptor family member 5)
- GPA33 (glycoprotein A33)
- ADARB2 (adenosine deaminase RNA specific B2 (inactive))
- AIFM2 (AIF family member 2, ferroptosis suppressor)
- SP100 (SP100 nuclear body protein)
- KCNJ6 (potassium inwardly rectifying channel subfamily J member 6)
- GTSF1 (gametocyte specific factor 1)
- RNF168 (ring finger protein 168)
- FAM13A (family with sequence similarity 13 member A)
- DPH6 (diphthamine biosynthesis 6)
- FOXP1 (forkhead box P1)
- MRPL23 (mitochondrial ribosomal protein L23)
- ARHGEF10 (Rho guanine nucleotide exchange factor 10)
- PPA2 (inorganic pyrophosphatase 2)
- PRKN (parkin RBR E3 ubiquitin protein ligase)
- GNAI1 (G protein subunit alpha i1)
- NUDT3 (nudix hydrolase 3)
- PITPNM3 (PITPNM family member 3)
- DOCK5 (dedicator of cytokinesis 5)
- CDH23 (cadherin related 23)
- DGKI (diacylglycerol kinase iota)
- TMEM222 (transmembrane protein 222)
- CEP128 (centrosomal protein 128)
- DAB1 (DAB adaptor protein 1)
- PKHD1 (PKHD1 ciliary IPT domain containing fibrocystin/polyductin)
- GABRB1 (gamma-aminobutyric acid type A receptor subunit beta1)
- AADACL3 (arylacetamide deacetylase like 3)
- ARID1A (AT-rich interaction domain 1A)
- INSC (INSC spindle orientation adaptor protein)
- LOXHD1 (lipoxygenase homology PLAT domains 1)
- MARCHF1 (membrane associated ring-CH-type finger 1)
- MTHFR (methylenetetrahydrofolate reductase)
- SLIT3 (slit guidance ligand 3)
- MROH2A (maestro heat like repeat family member 2A)
- RAI1 (retinoic acid induced 1)
- MTUS1 (microtubule associated scaffold protein 1)
- ADGRB3 (adhesion G protein-coupled receptor B3)
- SASH1 (SAM and SH3 domain containing 1)
- ONECUT2 (one cut homeobox 2)
- GPR17 (G protein-coupled receptor 17)
- AXIN2 (axin 2)
- ZC3HC1 (zinc finger C3HC-type containing 1)
- DNAH12 (dynein axonemal heavy chain 12)
- TMEM132D (transmembrane protein 132D)

Set: kidney cancer
A urinary system cancer that is located_in the kidney. (Human Disease Ontology, DOID_263)
Link: http://jjwanglab.org/gwasdb/gwasdb2/gwasdb2/go_trait/DOID:263
